Organism: Homo sapiens
Source: Harmonizome dataset GAD Gene-Disease Associations
Set type: disease
Association: gene-disease associations curated from genetic association studies
Measurement: genetic association by data aggregation from genome-wide association and other genetic association studies

Genes (674):
MIR181B2, GSK3B, ABCA7, ITIH4, HTR3A, CCDC60, NRXN3, CDH13, TFAP2A, JAG2, TSNAX, MCTP2, MKLN1, KCNH2, LTA, GABRA5, H2BC11, PSEN1, NTNG1, SHISA5, ADRA2A, DLX1, IFT54, FEZ1, AP3M1,
TF, PSTPIP2, GNB1L, ACSL6, ITIH1, ATM, PEA15, ADORA2A, TP53, GPM6A, SYN2, IL4, PRSS16, ST6GAL2, UTRN, ABAT, BDNF, AP3B1, PLAA, DPYSL2, PADI4, DISC1, CHRNA3, ANKRD11, FXR1,
ARID4B, P2RX7, IL12B, HLA-B, DHFR, FBXL21P, MC2R, ACE, DRD4, CHRM2, NTS, FLNB, CHRNA7, TAP2, EMC2, ATP2B2, GABRA1, SYNGR1, ALDH1A2, ACSM1, SEMA6C, OPRM1, HDAC10, WNT7A, CERKL,
ELP3, PCNT, TAP1, DAOA, ADSS2, GSK3A, ARVCF, APOB, CYP26A1, APOE, SAT1, PPP2R2B, RAPGEF6, GNL3, FIGN, TUBA1A, FAAH, IL5, GCLM, GRIA3, AGBL1, HTR1B, PPARD, RERE, HTT,
PPP3CC, SDCCAG8, NOS3, ADRA2C, PCDHB11, CCDC13, HTR3E, HTR3C, PON1, AJAP1, PLCB2, HSPA1L, TNFRSF1B, ADRA1A, CPLX2, BTN3A2, CNR1, GNAI2, SLCO6A1, RNLS, ACLY, RGS4, MIR206, EDIL3, MIR198,
MDGA1, PGBD1, AKT2, CHI3L1, GRIN1, AMT, CDC42SE2, PNPLA8, NOS1AP, HLA-DQB1, GRIK3, ADAM28, SELE, MAG, CLDN5, PAH, FGF1, SLC6A5, PTGS1, POM121L2, NEFH, HS3ST2, NFKBIL1, SLCO3A1, HMBS,
CYP7B1, HLA-E, DLG4, SMARCC1, DNMT3B, STAB1, PGPEP1, MAP4, KCNH1, RHD, CYP1A2, TBP, GRIK5, PIK3CA, CCL2, NOTCH2, SMPD1, SLC35A5, NQO2, HRH2, ASPM, GTF3C4, RELN, SEMA3D, AR,
HTR2A, NR4A2, SETD2, SLC12A2, MIR24-2, GSTT2, ZNF184, WWC1, NALCN, GLUD1, NDEL1, PLA2G4D, GRIN2B, DDX31, SLC22A4, GRID1, XBP1, SRD5A1, SOD2, PCDHA@, RSRC1, MAOA, TAPBP, TNIK, OPCML,
RET, INSIG2, TRAF1, MAOB, VSNL1, RGS2, ZNF804A, SHISA9, ADAM15, ST8SIA2, PTPRG, CNTF, PHGDH, PAFAH1B1, RGS5, MEGF10, NUDT9P1, CBX2, IMPA2, SLC6A4, PER3, GRIA2, ERBB4, NRN1, STT3A,
CLSTN2, GRM7, RPA1, PLA2G1B, KCNN3, CARTPT, RUNDC3B, DBH, EGF, NPTN, DCDC2, FMR1, DYM, BAP1, BSN, NRP1, SLC26A6, GSTO1, POU3F2, ATF4, SYN3, ATXN3, PDE7B, ZBTB20, RGS9,
EFNB2, GRIN3A, PDYN, ITGA3, CCK, CRHBP, FNIP1, NTSR1, NTRK3, FXN, PIK3C3, L1CAM, ST8SIA4, OLR1, ROBO2, APOL2, SIGMAR1, NOS1, CHRM1, MST1R, GLS, LEP, MAPKAPK3, PDLIM5, ANO3,
EGR4, APOL4, TAAR6, IMPDH2, CTXN3, SLC1A4, HTR1A, CLINT1, RGS16, NSF, GRIK4, IL2, EGR2, NINJ2, DTNBP1, CSPG5, MYH9, AP3D1, NOTCH3, MSRA, PLA2G2A, UHMK1, SPRY4, DGCR2, RASD2,
CRHR1, EGR3, FXYD6, GSTM1, ATF5, LSM1, IL6, CYP2E1, ADCYAP1, GYS2, MYO9B, SREBF1, SEMA3B, PCK1, CAMKV, HTR4, DRD1, PPARG, HTR7, MBP, S100B, CCR5, LRP8, TNXB, PLA2G4A,
CHRNB2, WIF1, CHRM5, PLA2G4B, SLC1A2, SLC18A2, CDC25A, GRM3, GRM4, MIR181B1, PICK1, CALN1, TSPO, SLC17A6, HINT1, CYP26C1, HRH3, NR3C1, MMP9, CD48, PIK3C2A, GRM8, CCSER1, CCKAR, NRG1,
NQO1, CACNA1C, CDKN2A, PPP1R36, ATF2, HPGDS, BTLA, CHRNA5, HS3ST3A1, XRCC1, ADRB3, KDM4C, GNB3, MAP1A, DOC2A, PRMT7, TRIM26, CNNM2, NTAN1, CYP26B1, GRM2, RTN4R, USP4, KAT5, PRNP,
MIR92A1, IL2RB, GMPS, AGAP1, DRD2, ACVR1B, HLA-A, CABIN1, VRK2, NOTCH1, MPC2, DMPK, MIR30B, TCF7L2, GRIN2D, COMT, PPT1, CYP2D6, HCRTR1, PCDHA3, COL7A1, IL6R, HTR5A, NREP, MED12,
VPS13C, ASTN1, TH, ALDH3A1, ARRB2, KCNH5, AKT1, ADAM22, ROBO1, HAL, ENPP1, MYLIP, PEMT, FSTL1, NFKB1, RGS8, IL3, FGFR2, HTR3D, PIP4K2A, PAICS, NPAS3, GPX1, GAD2, PSAP,
APOL6, PRKCA, IL1B, SPTBN1, SELENBP1, PCDH12, AHI1, ADORA1, ALDH3B1, IL1A, GFRA2, CHRFAM7A, GRM5, CAPN10, DRD5, CLOCK, CSF2RA, PLXNB1, PADI2, TCF4, ICAM1, TGM2, SNAP29, GAS2L1, HLA-DRB1,
RPL5, RUNX1, PLA2G7, SLC18A1, ERBB3, EPHA6, TNF, GCLC, BAG3, IL9, IL1R1, RXRB, GLUL, PIP5K1B, CAPN14, DCC, NOVA1, SPARCL1, PAK3, AQP4, CYP3A4, TPH1, UNC5C, NTF3, ATN1,
CHRNA4, HTR1D, MED15, ATXN8OS, MIR26B, UFD1, ARHGEF10, PPP1R1B, SIM1, ALDH1A3, PRORP, SLC17A3, HDAC3, CLU, SRR, CSF2RB, ENTPD4, ASTN2, AP3B2, GSTP1, RTN4, TBX1, BTN2A2, HDAC4, TRAF3,
HTR3B, PRODH, CHGB, TNFRSF1A, PI4KA, TPH2, DRD3, WWOX, PDE4B, GABRA6, GULP1, BTN3A1, HSPA1B, CACNA1A, PDE4D, GSTT1, ZDHHC8, PAWR, DDC, PIK3CB, HSPA1A, MAD1L1, FCRL3, CBS, HLA-DQA1,
SLC17A7, IL1RN, GHRL, ABCA1, CYP2C19, NBEAL2, ZNF74, GJA1, LIF, SMARCAD1, MIR30E, ANKK1, CTNND2, DAG1, NRCAM, NUDT6, FASN, HTR6, SLC6A9, CNR2, RPGRIP1L, SREBF2, HP, ALDH5A1, MIR24-1,
DRP2, BMP6, LMX1A, GABBR1, PTBP2, RIT2, NPY, TC2N, HIPK3, LMX1B, PAX6, SHMT1, CPS1, PNPO, CRHR2, NKAPL, SLC1A5, GABRG2, GABRB2, NRG3, GRIN2A, FMO3, PIK3C2G, PCM1, DLG1,
MLEC, PITX3, PTPRZ1, HRH1, CYP3A5, FOXP2, KCNJ10, NTRK2, MACROD2, NRXN1, ABCB1, TLR9, SLC6A3, FZD3, NRGN, NELFCD, IL10, EIF3D, CHL1, PTGFRN, MAP1B, CRH, PLA2G4C, ALDH1A1, PRKAR2A,
GRIA4, FGFR1, ADIPOQ, XKR4, GABRP, TNR, NR3C2, FHIT, CSMD1, KMT2C, ADAMTS4, OFCC1, ESR1, TAC1, CERCAM, MTHFR, NOTCH4, TACR3, ESR2, MET, LIPF, PTGS2, PLA2G6, LPL, BTAF1,
CACNG2, SLC24A5, H2AC11, SLC6A2, NT5C2, SLC17A1, GPC1, MAPT, TSPAN18, APOL5, CAD, SULT4A1, DIPK1A, HTR2C, BRD1, HOMER2, PLXNA2, CTLA4, EGR1, JARID2, AP3M2, DAO, CACNA1B, KYNU, ARHGAP18,
KLF5, FBP1, ENO2, TXNDC5, MT-ATP6, MYT1L, YWHAH, GDNF, ANK3, IL3RA, APOL1, MAPK14, APBA2, CNP, GAD1, SNAP25, NDE1, ATXN1, LAMB2, NEUROG1, TTR, MIR92A2, PAK2, ARSG

Set: schizophrenia
A major psychotic disorder characterized by abnormalities in the perception or expression of reality. It affects the cognitive and psychomotor functions. Common clinical signs and symptoms include delusions, hallucinations, disorganized thinking, and retreat from reality.. A severe emotional disorder of psychotic depth characteristically marked by a retreat from reality with delusion formation, HALLUCINATIONS, emotional disharmony, and regressive behavior. (Experimental Factor Ontology, EFO_0000692)
